Organism: Canis lupus familiaris
Source: Gene Ontology annotations
Aspect: biological process
Evidence codes: IEA electronic annotation; ISS sequence or structural similarity

Genes annotated directly (2):
- PLN (phospholamban): involved in, ISS; IEA
- EPB41 (erythrocyte membrane protein band 4.1): involved in, ISS

Genes annotated directly: involved in, IEA (8):
- CACNA2D1
- CASR
- GRIN3B (glutamate ionotropic receptor NMDA type subunit 3B)
- JPH4 (junctophilin 4)
- ORAI1
- PKD2 (polycystin 2, transient receptor potential cation channel)
- SRI (sorcin)
- TMX1 (thioredoxin related transmembrane protein 1)

Further genes annotated to more specific terms (66):
A0A8I3PNY6, AFG3L2, AKAP6, ASPH, ATP1B1, CACNA1D, CACNB2, CACNG1, CACNG6, CASQ1, CASQ2, CAV1, CAV3, CBARP, CCL3, CCR1, CD19, CRACR2A, CTNNB1, CXCL10, CXCL11, CXCL12, CXCR3, DIAPH1, DRD1,
EFHB, EGF, F2, F2R, F2RL3, FFAR1, FKBP1A, FKBP1B, GCG, GPER1, GRAMD2A, GRM6, HOMER1, HOMER3, HRC, INPP5K, KCNK16, LGALS3, LOC119880472, MCUB, MYLK, NPSR1, P2RX4, PDGFB, PDGFRB,
PDPK1, PLCG1, PRNP, PTK2B, RYR2, SARAF, SELENON, SESTD1, SLC30A1, SNCA, SPG7, STC1, TRDN, TRPV2, UBASH3B, UCP2

GO term: regulation of calcium ion transport
Any process that modulates the frequency, rate or extent of the directed movement of calcium ions into, out of or within a cell, or between cells, by means of some agent such as a transporter or pore.
Identifier: GO:0051924
Synonyms: regulation of calcium transport
Parent terms: is a regulation of metal ion transport
Regulates: regulates calcium ion transport
Child terms with annotated genes: negative regulation of calcium ion transport (9); positive regulation of calcium ion transport (33); regulation of calcium ion import (15); regulation of calcium ion import into sarcoplasmic reticulum (1); regulation of calcium ion transmembrane transport (45); regulation of store-operated calcium entry (6)
